lens fiber cell morphogenesis
Macaca mulatta, Gene Ontology annotations

The process in which the structures of a lens fiber cell are generated and organized. This process occurs while the initially relatively unspecialized cell is acquiring the specialized features of a lens fiber cell. A lens fiber cell is any of the elongated, tightly packed cells that make up the bulk of the mature lens in a camera-type eye.

Identifier: GO:0070309
Synonyms: lens fiber cell morphogenesis during differentiation; lens fibre cell morphogenesis
Parent terms: is a cell morphogenesis; part of lens morphogenesis in camera-type eye; part of lens fiber cell development
Aspect: biological process
Evidence codes: IEA electronic annotation

Genes annotated directly: involved in, IEA (4):
PROX2, ATF4, PROX1, EPHA2
